Autosomal recessive spastic paraplegia type 71 ORPHA:401840
Homo sapiens, Enrichr library Orphanet Augmented 2021

Set type: genes associated with a disease
Resource: http://www.orphadata.org/

Genes (101):
KIAA1586, SBNO1, ASCC3, BDP1, EIF4G2, CSNK1G3, OPA1, CANX, EIF3A, XPO1, BCLAF1, LARP4, DHX15, ZNF146, EPRS1, CPSF6, CHM, DHX9, PDS5A, NAA25, TASOR2, KRR1, CDC27, ZNF644, CFAP97,
IPO5, GTF3C3, SMARCA5, EXOC5, CSE1L, ICE1, IARS1, CUL5, MIB1, SRP72, NUDT21, SKIC3, POLR2B, CAPRIN1, TNPO1, HBS1L, OBI1, U2SURP, ZZZ3, MTREX, HAUS6, CEP170, ZC3H15, UBA2, NCBP1,
SUPT16H, DNM1L, COPS2, ZMYM4, RLIM, WDR43, OTUD6B, IPO7, CEBPZ, CAND1, ABCE1, TCERG1, HEATR1, PANK3, AQR, PUM1, NUP133, NUP155, NAA15, UBA6, SLC30A9, USP37, ANKRD17, CHML, PTPN11,
LRPPRC, DCUN1D4, TAF2, XPOT, SMARCAD1, SLC39A10, LRRC40, C5orf22, PRPF40A, DHX29, FXR1, CKAP5, CDC5L, ZFR, HNRNPR, NAA35, AASDHPPT, DIS3, YME1L1, LARS1, WDR36, MATR3, G3BP2, QSER1, HSPA13,
ANKRD13C
